# membrane part (part 2 of 2)

Organism: Homo sapiens
Source: Harmonizome dataset COMPARTMENTS Text-mining Protein Localization Evidence Scores
Set type: cellular component
Association: protein-cellular component associations from automated text-mining of biomedical literature
Measurement: association by text-mining

Any constituent part of a membrane, a double layer of lipid molecules that encloses all cells, and, in eukaryotes, many organelles; may be a single or double lipid bilayer; also includes associated proteins. (Gene Ontology, GO_0044425)

Genes, continued:
ORMDL2 HOXD3 LAMA3 WDR26 USP8 ITSN2 BATF2 COQ4 VIT SSR2 AIP MIPEP IRS4 MIR27B RAB34 NEB RCE1 GRM4 APOOL GNAO1 ITGA9 PREX2 NUP43 AARS2 DEDD
CELA2A DDX56 HYOU1 DNAJC11 GNG3 SRPX AGAP2 LRRC7 KCTD12 PDE3B STT3B RASGRF1 CHL1 TRIM47 STON1 PNMA2 NRXN3 COL4A3 PURB SHC2 MYOT ZFYVE1 FLAD1 BPIFA1 COPZ2
DLX5 CEBPZ CGB1 MTG1 BMX NISCH CCDC88C CMTM7 SPTBN4 PCLO ITCH ARHGEF9 PRB1 SFTPA1 CSTA OPRK1 SEC23B ST8SIA6 RACGAP1 GPR68 SPRY4 SLPI PLEKHA6 COX6C CREG1
CHRDL1 C1QTNF5 SAR1B RTP4 APOO SEC31B KRT32 RASSF1 GNAI3 LAMTOR4 HYI KRT35 SLC38A1 DRP2 UGT8 TLN1 GNG10 DOK4 PLCH1 CACNB4 AP3D1 SHF ORMDL1 IGHV3-9 LPIN3
NOL9 LAD1 SHPK NRK RD3 DVL3 BLOC1S6 TMLHE GLDC PEX11B S1PR5 ALS2 SLURP1 LAMC2 COL6A1 DOK7 AGPAT4 ASAP1 BPI PIK3R6 HACD1 FSD1 SGIP1 IGFBP1 C19orf48P
RHOT1 AP1S2 GNA14 KCNH3 REM1 GLP2R RBM41 TPRKB BCL2A1 SERP1 AP3S1 RGS22 EPN3 C4B IGLL5 ARFGAP3 SOX5 ADORA2B KPNB1 MAFF RGPD5 RGPD6 CLSTN1 NHS IL18RAP
TRAM2 TAL1 PAQR9 IFNLR1 HYAL1 HAO1 AHRR CLSTN2 HAO2 MASP2 TTC1 C1QB IGH TPP2 ST6GALNAC5 IGHG1 PI4K2A PTBP1 IFNL3 HPD AK7 CYTH3 TRO CFHR5 FSTL1
GCM2 CACNA2D3 FBN1 DCP1B MLLT10 RARRES2 BICD2 CARTPT NALCN BEST3 CDH9 DOK2 NTN3 ENAM CLK2 ANGPTL6 TBC1D24 SPRY2 GPX7 ENSA MIA MTX1 ZBTB48 ADAMTS2 SPATA21
UNC13D S1PR3 EGOT GRIN2C NEDD9 SEC24A MRPL40 DDX1 CFHR3 COX6A1 GAB1 LAMTOR5 IRAG2 ASRGL1 PCMT1 ITGA8 WDFY1 RAP2A STATH COPB1 LYPD3 KRT86 BSN SENP1 IGHV1-2
DDX5 ARFRP1 KRT75 CDC42EP4 TULP2 ARFIP1 GLYR1 CHCHD6 STAP2 PAFAH1B3 SON PPOX CCN1 STPG1 COPG2 BMPER TRIM32 STAM2 PLCB4 LMNB1 UBASH3A BOLL FBN2 RAB3B SPC25
GLRA3 ID4 MTX2 EPN2 CADM2 CNNM2 RPL23 GPR4 EYA2 PACSIN1 RNF216 IRF2 CACNA2D2 CDC123 SLC5A4 AP2A1 FCRL5 FUT8 NME1 GNG11 DCTN4 GFM2 EXOC6 HNRNPDL RTN4IP1
BRD8 LIN7C ERP27 HPS1 INCA1 GSG1L OR51E2 SLC52A1 IFT52 SOST APC2 SRSF9 FERMT3 ACBD6 COX18 ALDH3A2 PXDN PSD UBC ARR3 CCL7 SULT2A1 PGA3 PGA4 DOK5
SFN CLEC19A SCYL1 ACAP1 ESX1 HCRT ALG13 PAQR6 CHCHD10 ADHFE1 SNX21 MAP4K2 OPN5 NODAL NMRK2 TIMM13 CPSF3 KPNA4 IL12RB1 COX6B1 FCN1 GIT1 DBNL C8G SLC25A6
CALD1 HNRNPA1 GIPC2 UQCR11 CHMP7 TBXAS1 CKAP5 PCTP CTSH SLC9A8 SCGB2A2 ALDH18A1 PHPT1 PDE4B SPACA1 MAP3K12 POU2AF1 AGPAT3 COPZ1 SUCLA2 LCP1 IFNL2 DENND1C EDEM1 CHRNG
TP63 CTPS1 CCDC83 SMAP2 CNST ELAPOR2 UBXN11 PTGER3 EXOC5 BCL11B INPP5B RHEBL1 MAF NMT1 KCNAB1 MAP4K1 ALG3 GNAI1 KCNJ14 E2F8 MTFR1 SLC35F1 EGR3 MAP3K13 YARS2
SNX18 LRCH4 DGKZ IPO11 GREM1 NADK PRAMEF12 BMP8B RAB2A LFNG GALNT15 BAIAP2L2 XIRP1 BBS2 OGFR CTU1 GRIK4 BICC1 CTNNAL1 SSR4 GPR107 UBR1 FMOD DNAJC5 COQ7
TBX21 KRT13 PTGER1 SLC5A3 B3GNT6 LHPP DOK3 PLPP6 ENY2 PSMD8 SLC22A4 PLTP DOCK8 ALG1 CDH15 NPAP1 PMM1 GLRX GPR6 AP2A2 NEUROG1 IMPG2 CAPRIN2 ATP2B4 ATF6B
LHB PDCD1LG2 CYSLTR2 DNM3 RAB22A SWAP70 ZCCHC7 SARNP PLCE1 S100B VIPR2 CYP21A2 CACNG2 ARL2 SERPINA6 MRPS16 CEP55 ATP5IF1 STX10 CNTN4 TREML1 EDEM2 ZBTB2 GPR19 PKD1L3
PAGE5 ERO1A HECA IL23A CLNS1A CDH7 LIMA1 NDUFB4 APLNR USO1 XIRP2 SPTLC3 PUS1 RMND1 TCAP PPARGC1B NRXN2 CABP1 MAFB BACH2 SNX30 ELL COG6 ARSA GDF10
DHRS7C NDST3 POLDIP3 PRELID1 PAK4 SEC23A SFTA2 VPS16 MYO1D SRP9P1 SRP9 NAPG DACT2 EPHX1 DDX10 EML1 CDH19 KLHL2 CALU PATZ1 COTL1 DENND5A SLC39A10 IGHE CCL11
TMEM11 DTNBP1 PRSS12 HOOK1 KIF5A AOX1 BLID DNAJC13 ATP6V1B2 CCDC62 STX12 MIR217 MYLIP ANKS3 ZPBP PLAGL1 TBC1D10C SLC47A2 TTYH3 PAX4 SLC25A4 SIX2 SKI SLC25A22 TRGV7
TRGV3 ATP13A4 NFYB PBX3 SNX15 AANAT TOM1L2 UBAP1 PCSK1N HECW1 IMMP1L ARCN1 GIT2 BLVRB CDH3 CAVIN4 ZNF639 UNC13C CLEC11A SHE IGKV1-17 PSMG1 ZBTB3 COX6B2 TRBV9
VPS33B GPX2 NT5C3A ZMYM5 TACSTD2 FPGT MRPS22 ADAMTS13 FTO CLTCL1 SIGIRR BBS5 KRT31 RALGDS IGFBP2 YIF1A PDK4 KDSR RCN2 SLC7A14 ARHGEF17 LMBR1 ITLN1 ERC2 MDFI
NAB2 RAB31 UGT2B28 GPR15 HOXD9 PPM1L GPD1L RCVRN CC2D1A STRN MLN FASTKD3 ADAM21 MYO7A UGT2B7 ABCC11 IGF2BP2 CNKSR2 RCN3 SEC16A FABP5 GNL1 ZNF787 CLSTN3 COA6
ATP4B FKBP4 ADAR IL27RA HOXC6 DMAC2L EMCN SLCO1A2 BMP10 FASTKD1 HTR2A MIXL1 TIAL1 CENPF EPX RANBP3 SDCBP COX8C KAZN SEC31A IFT20 NVL CKB CDK19 PIK3C2B
ANKS6 YOD1 SETD7 SH3BP4 TK2 RNF123 MKI67 GSX1 POMZP3 RAB7A PIGO CFAP410 DLG3 NDN CSF2RB ENPP7 LRPPRC MPDZ JAKMIP3 ADTRP PRKG2 OTC PPFIA1 ROM1 WBP1L
NCDN ANKRD27 ARV1 HAUS3 ADCY5 MS4A2 MAP2K3 CEP290 IGLV7-43 CEL CD8B2 RNASE13 PGP HMG20B VPS18 ZBTB17 WASF1 PSMB10 TECR CCR9 PI4KA CD109 HOXA9 POM121L7P ERI1
APBA2 BBS9 KLC2 PIGW KIF5C PGS1 AGFG1 LAMA5 BBS12 GADD45A GSAP RAB11FIP1 UBE2D4 TRAPPC2 POMK SLC30A5 SRP14 RAB21 RASA4 AGK HLA-DQB1 CLVS1 XPO5 SYBU THEMIS
RANGRF ASMT VAMP7 TPMT SV2B MIA2 CCNF KPNA7 H2BC6 H2BC8 H2BC10 SSTR5 RRAGC CAND2 CRADD PRDX2 SVIP SLC25A51 WWP1 JAML PTCD2 PPP1R9B CNTN5 PLEKHF1 ALDH3A1
RAP1GAP AIFM2 ARHGEF3 MAPKAPK5 PRKRA SP100 SRCIN1 COX16 C1orf167 GABBR2 SHD ARAP1 CNGB1 PSG1 KIF16B PLAC1 HCN3 RNH1 MTERF1 VPS45 ADCK2 KRTAP1-3 MIR3187 HERC3 CDH18
IQGAP2 PGM2L1 GLCE HRC FASTKD2 AXIN2 GMPPB COQ8B MICOS10 GALNT8 SMPD3 SPATA19 UBE2E1 YWHAZ KCNQ4 GPC6 PLCH2 ACSS1 CYP17A1 KIF3A MTRFR ERCC6 YARS1 NADK2 CDS1
APBB2 HIBCH RIMS1 COA3 KRT16 SRY CDK11A PTCD1 SEPTIN9 CETP COL4A2 B9D1 MYO10 VNN2 KCNK6 RAB12 MIA3 VIPAS39 UNC119B CIB3 FBXO44 ARL13B SFTPD TRAPPC3 MYO5C
CARS2 LBP NDUFB1 ISM1 PLIN4 CD101 PLA2G4D TRIM9 ARL6 CIB4 NAT8 RNF5 IL9 PANX3 BRI3BP ACBD3 TNPO2 DHH MR1 NRGN HERPUD1 RPS27A RPL30 DCAF12 BBS7
KLF11 TCTN1 PIGG PNPT1 LHX4 SEMA3D INMT IGHV4-34 PSMA8 KRTAP1-1 TBC1D4 RPS11 SAMD1 PPID PRSS30P MRPL47 NFYA UBB LYNX1 HSPA1B TBC1D32 FMNL1 RDH5 CHURC1 CIDEC
SLC17A4 RBBP9 TMEM231 GNL2 ATXN2 SOS2 PVALB SORD SRA1 CACNA1E GHSR MOB4 CYP11B2 SLC5A10 ACSL3 PRPS2 ADPRH PSD4 GLUD2 LMBRD1 ERLEC1 BDP1 DOC2B VPS33A ACAP2
SHANK3 LIMK1 CABP5 SLC22A16 CDO1 GALK1 DTX1 ME3 FOXRED1 BIK GLTP KLC3 ERC1 HIF3A PPP3R2 SOX3 CEACAM5 CC2D2A EPHX2 ZDHHC23 RHOA VPS8 RAB11FIP4 PROKR2 HSD3B2
SLC5A9 RAB27B PLIN5 WHAMM LHX2 PRPS1 OPN4 NUDT10 CLEC7A FBP2 MYL1 COMP CDC42SE2 PEA15 CHRND CCDC112 ARC CACNG1 COX19 OVGP1 MEX3C FOXE1 MAGEA4 NAPEPLD PRKCQ
DENND3 IL23R UVRAG CNP SLC4A7 GSS DCK TEC RPL23A CES1 APPBP2 PBK OAZ1 RILPL1 NDUFB7 SSTR3 BIN2 INPP5A SNX33 MPPE1 OLFML3 TWNK SPIC LRRN3 ANXA11
RNF170 MIR21 TRBJ2-5 COL4A1 IMPACT ATP6V1E1 METTL13 CIB2 KIF21A CHKB CCDC34 PMPCB FOLR3 TCTN2 TFPT CAMK2N2 CRLF1 MRPL33 MTNR1A NDST4 HCAR1 EI24 DMKN SPP2 AAGAB
MST1R AGRN DNPH1 PLA2G5 GAN TUSC2 CCDC33 IFI30 PSD3 NKX2-5 MARCHF4 BATF3 FRYL LRRC25 REEP2 HOMER1 AHNAK2 HSD17B10 MAP1B CERS4 PISD IQSEC1 PMPCA HAX1 HACD2
BRSK2 TXNDC12 AJAP1 FOXF2 DEGS2 ARFGEF1 KAAG1 MESD CSNK2B COG1 TRAPPC4 PRR7 HIVEP3 PRSS58 CFC1 ERF INPP5J AKAP7 BDH1 KIRREL2 SSH2 PKP3 SSH3 CBR1 ODAPH
RIPOR2 FIP1L1 FYRD1 VPS11 PAEP SIRT4 TENT4A PRKACB ART1 DNAJC3 OCIAD1 POFUT3 HOXA5 USP16 IL33R DPM2 OR6B2 NECAP2 ABHD12B MEF2C ISG15 SLC32A1 TNNT2 C1GALT1C1 ALG5
TRNAU1AP ZNRF4 OAT SHOC2 SHC4 TSHB PURG TIMM8A LRRC38 ITGB1BP1 ATP5PB MAN2A2 CLPB SLC38A2 SNX8 TRMT61B PDZK1IP1 RPE UPP1 LZTS1 OS9 FOXH1 RPS13 SCRN1 MICOS13
VPREB3 PIP5KL1 TMEM109 POFUT4 MFAP5 BAALC DLGAP1 FHIP1B MAP3K8 NAA10 AP4E1 ACAA2 ATP5PD ACO1 SEPTIN7 TMEM106B AZIN1 SLC27A5 PALM CYP7A1 IL32 RBKS PADI3 AUP1 AGTR2
XRCC6 SSX4 SSX4B DTNA GJD4 SEC16B PRKCH MBD5 WDR83 CAPN8 HPS4 SRP68 MAD1L1 MYL2 IL12B NKX2-3 POGK CTSG HCLS1 CDIP1 SLCO4C1 LRRC59 BBS1 RNGTT SRD5A2
ZBTB46 FBLN5 ARL3 AMY2A CYP2W1 STMN2 S100A5 KLF13 IL13RA2 NMNAT1 L2HGDH PSMA4 NGLY1 TBX22 ACTBL2 ZNF77 SPG11 LAMTOR3 CH25H RAB28 RAB20 XPO6 FYTTD1 HEPACAM ASAP3
IFNL1 ERMARD TLL1 NOL3 MYO1E SNX10 MITD1 RNF180 SYS1 VPS26C TIPARP BBS10 ARHGAP44 REEP6 LPIN1 SSH1 C1GALT1 TIAM1 FKBP9 TCN1 RETNLB SHBG GLRB CPLX3 SPSB1
MYO1C MYF5 CT45A1 TRAPPC8 MIR214 BAG2 SUMO2 DAPP1 OSBPL3 IL17F GPC4 HNRNPUL1 PIP5K1B MAGEA3 MYO9B CRY2 ERBIN ATP6V1B1 TAAR1 NUP42 FKBP6 PRSS21 AGFG2 PIP5K1A S100A1
PDE4C EMILIN1 FKBP7 SLC35G1 FKBP3 PAQR3 PUS3 HACE1 UBE2T LIPI SLC38A5 NPM1 MPDU1 CHD4 UQCC3 TMEM129 PXT1 SLA FGF14 ESPN SIM2 TIA1 SENP2 WASHC2C NOTUM
ADCYAP1R1 PAX3 ANKRD13C HADHB GZMH SLC9A9 CD274 PRCC TTYH1 CLCN7 SLC17A1 LEAP2 SLC6A18 ASAP2 FHOD1 ABO STAU1 HESX1 ART5 SMURF2 KLF2 COQ5 LAMTOR1 RILP RBPJL
EXT2 CLEC16A WDR36 HNMT LIPF UBXN8 OXT UBD CRISP1 ADGRG2 ADGRG6 FBXL4 DNAJA2 HOXB3 RHEB TMEM190 ARHGEF7 PTPN23 RNF126 RPAIN UBQLN3 SLC22A1 HELB MAPK10 ICOS
ZDHHC19 GPSM2 SNORA29 TM7SF2 RAB38 FAT4 CTSE OAS1 MYF6 CETN1 STK16 JAM2 PLA2G4E UBE2W VEZF1 PER3 GTF3C5 ASTE1 TRA2B TFDP3 GTF2B MINDY3 TULP3 ENTPD5 LRRFIP2
MN1 MYBL1 MYOM3 SPACA4 HOOK2 REST OSBPL1A OSMR CLCN4 DYNC1I2 CAMTA1 ANKRD11 PRELP UFSP2 LAMTOR2 WNT9B KCNJ16 ESCO2 SPMAP2 NLRP2 PPP3R1 POLR3GL SCAMP2 COPG1 AVIL
WDFY2 LMO1 SLC1A4 STXBP5L CDK13 TSPAN17 TSPAN9 TFB2M PSAP EMILIN2 MRPS27 JUNB CFAP70 CHRNB1 PGAP6 COLEC11 TNP1 ELMO1 ARHGAP32 TMT1A KRT20 RAB4B ME1 SLC9A5 VPS41
AKAP11 TRHDE DBI PELI1 ZNF384 DNAJC10 SPI1 PLBD2 MLPH TMEM33 CORO1A NME7 C3orf18 ALDH1L2 SMUG1 FKBP10 NUB1 SELENON WDR72 LAIR2 PDP1 BASP1 MSR1 HCFC1 UBE2D2
POLR2C PRPH2 SBF1 DDI1 PNKD MAZ TCEA2 IL9R PTTG1IP PFAS HMGCL RAB11B MICAL1 LYPLA1 PPP1R8 SPHK2 ELMO3 NLRC5 BRCA2 DPYSL2 APLF UBE2N PCDH19 IKZF3 EXT1
TIMM17B HOOK3 ARHGEF18 SLC15A3 RPL22 COG8 BROX FGD3 GATB IL18R1 COX7A2 TYRL QPCT ANKRD50 PARD3 INSM1 GRIP2 SNUPN EDDM3B FREM1 FAH BEND3 REEP4 RCC1 ZFP36L1
LEO1 RARA RRAGB IPO5 SLC16A5 PGAM2 IGSF8 FADS1 ACSS2 SNED1 TKT HDAC5 WBP11 PHTF1 GEMIN7 SRRM1 TSPAN14 SIRT7 AP4B1 ACAA1 GAS7 CSF3 C4BPA GRK6 PITPNC1
CC2D1B WASHC5 RELB PMM2 PBX1 LRSAM1 TRIAP1 ILKAP GK MACO1 HOXC8 BTD CLGN NAALADL1 SPINK2 RNF111 TRMT61A PRAME ISG20 SH2D5 VCY VCY1B PRKCSH PDE7B UBA1
FEZ1 RNF19B CLK1 PPCS CELA3B BUB3 SKIC2 CRBN ARHGEF19 PEX12 NMS RFK RECK LMNB2 CHIA ATAD3A CSH1 PPP1R9A AP3B2 CNR2 CHSY3 SLC22A3 DNAJC7 MYOZ1 IL21R
PSPH SEZ6L PTCH2 NUMA1 BLVRA SH3KBP1 LYL1 CDC50B PECR SLC38A8 TMEM130 TMBIM1 TMED6 CALHM3 CALHM2 PCNX2 EVA1C IGFL1 TMEM108 TMCC3 ABCA10 TMEM45B SHISA6 CRYBG2 LKAAEAR1
EMC4 OR52J3 TCHHL1 OR1A2 OR1A1 TMEM25 DOP1B NAPSB FAM3D TMEM92 TLCD3B DPY19L1 SLC18B1 TMEM44 IGFLR1 UGT2B4 EDF1 PTGER2 BPGM EIF4A2 GABARAPL2 RPH3A VSTM1 GBF1 PEX10
CHST10 MEMO1 FRAS1 MSTO1 TOMM22 IER3IP1 KCNG1 IGF2BP1 UMPS AMIGO3 ARRDC4 CHST3 ST7L TAGLN UPF1 RNF34 TRIM63 POM121L2 TAF1B IGSF11 APTX GJC2 CYSLTR1 RPS19 CHAD
CENPE SYT11 CLASP1 ELAVL3 IGSF1 RANBP17 DRAP1 GATC RAB43 SRPRB COMMD3 DPT NINJ1 NNMT CSH2 WWP2 KIR3DL3 RAB3C U2AF1L4 MPEG1 FZD7 CYP2C8 PPFIA3 FGD6 RNF13
TIGIT SNRNP200 NR5A2 NKAIN1 LRRN4 MEPE SHISAL1 OR7A5 OR4D1 ADGRD2 B4GALNT4 TAAR2 CLDND1 TMEM161A GAL3ST3 GAL3ST4 ABHD3 ABHD1 TRGC2 MED12L TMEM80 WDR25 CNOT9 ISLR2 TMC4
OR6Q1 SGPP2 ZDBF2 OR7C1 CLDN24 GINS3 GPR82 TSPAN12 ADAMTS20 PCID2 UBE2J2 TRAT1 SLC39A14 SHANK1 FEM1B HES1 PSMB8 CCN3 IL1R2 KCNN2 ZNF675 TCTA ATP6V1D TRIM45 TSPAN10
CADPS RNF115 SIRT5 SCAMP1 GGCT PDHA1 RNASE2 SDK2 HMSD CPSF6 FABP2 SCUBE2 NDUFB5 CLDN14 HMOX2 STAT4 LILRA1 RXFP4 SYTL2 MMP24 SLC22A25 RERE GPR62 CTNS SIGLEC9
KCNH4 UBA2 ACER3 MECP2 PEX13 ASPNAT CREB3L1 SPON1 GPR87 GABRA1 NIT2 MPZL3 OSBPL6 LRRC8E SLC13A5 SERPIND1 TAS1R2 SIGLEC15 SEPTIN6 ZDHHC14 RAB17 MECOM SUMO3 FBXL15 TMEM51
DKK2 ABCF3 GMEB2 PDE10A SYNGR1 ALAS1 PARPBP FIRRM NXN DICER1 GIPR TSPAN15 KRT83 FGL2 RUNX1 YIPF4 SCN4B ENDOU NKG7 TMSB4X PEX11A XPO7 ARRDC1 SLC25A31 HSPA1A
MMP26 MAP9 SLC16A6 CAB39 NTN4 THTPA LIX1 NDUFC2 UBE2O KRT84 ARL14 CAND1 GRXCR1 CXXC5 PHLDA2 WASHC4 RTP1 PTCHD1 FCRL4 PAOX CTIF FBLIM1 SLC38A6 TRIM25 FLCN
WRNIP1 SPATA13 TBATA LILRA2 SERPINA2 MC5R RAB10 XPO4 MAP3K1 KLK1 ACAT1 LHFPL3 THEM6 ALKAL1 ALKAL2 GJB4 CTCF TFEB ANKRD22 C11orf21 WTIP AP3B1 TMEM106A SPRR3 VDAC3
CMTM8 TFF2 SLC7A5 TAAR6 COX7B DOP1A B4GALNT3 TMEM176B SIRT6 FGF13 CKMT2 ENTPD3 RAB23 CST1 AKTIP ALAS2 CCNG2 ENTR1 MCTP1 BTNL9 NSG1 FOXI1 TNNI3 ATP1A3 FLVCR1
ETV3 ME2 PKDREJ GPRC5C ALDOC PTPN20 LRG1 SDK1 OSBPL8 FAS PHAX PSG3 CD300LG TMEM126B LUZP6 NCKIPSD ARHGEF10L SLCO6A1 GFRA4 SKAP2 AACS PANX2 PTCHD3 MLST8 SYT17
ELAC2 MGRN1 CLDN15 ECM2 MAGI2 SLC4A9 CCT4 ATP6V1H ABCC5 NFS1 CLEC3B PDE9A SHANK2 VARS1 SCNN1D MCHR2 RILPL2 GOLGB1 SPTBN5 ITPKC SPIN3 B3GNT3 RAB18 SDHAF3 NR1D2
ABCA12 KRT7 USP10 OXA1L PSG9 NRARP SASH1 DYNLL1 ATG4D LGALS8 WDR20 STS UGGT1 CDX2 ZDHHC21 SRGAP2 RPS3 CTCFL KRT1 SLC7A1 ATOX1 ATP1A2 CDK5 CIC KCNH1
CNIH1 MAGEE1 TM9SF4 RNASE1 IFITM2 ABAT CRTC3 CYGB PPP1R17 SYNJ2 PDXK IL6ST PYCR1 PIK3IP1 NDUFB8 MIR181C MARS2 EGFL7 LINS1 SYT8 HTR6 RNF31 CLC ST7 CHRNA3
CLDN10 ROR2 PITRM1 ZNF189 LRRC4B IPO8 RBM12 CARMIL2 SMPD4 INPPL1 SLC22A23 SLC52A3 RPTOR CCL16 TPST1 SMAGP PLXDC2 TAS2R38 ONECUT3 ARMCX2 CNIH3 LGALS7B TMIE USP9X DYNC2I2
AGAP3 SBK2 PATE1 VHL CHDH FNIP1 ABCA3 NAALAD2 PDZD2 TNFRSF21 RPS18P12 SORBS2 PREP TMEM53 DCXR CASP8AP2 VAX1 CNGA2 TMEM182 CLECL1 BICD1 SCAMP3 TXNRD2 KRT15 CNGA4
GRIA3 ATP1B1 SCARA5 CYB561 ASPRV1 HTR7 TMEM50B RAB6A AQP12A GRAP SNRPD2 STK38L COASY ABR DCHS1 DNMBP CYP4B1 RPS18 WNT4 MSRA TCL1A PKD1L2 PCYT1A CHERP ATF2
LETM2 SEPTIN2 LTO1 FKBP15 PCDH15 CPLX4 CYTH4 TCF4 TMEM216 B3GALNT2 MTRR GIMAP4 SPTBN1 UGT3A2 ZNF79 MCTS1 CCND3 TGS1 RAB29 UBE2L3 PKN2 VAPB PKD1L1 MTMR9 TBX10
SAT1 UGT3A1 UGT2A3 UBE3A ATP13A2 MLKL FER1L5 FEN1 CYS1 BBS4 FGD5 AGL OR3A1 PGPEP1 NDUFB10 MMP19 ANXA13 GRB10 RP2 GCA MRO CUL3 KCNK13 EHBP1 IL22RA2
AGPAT1 LCMT2 CMYA5 UBE2E3 ADAMTS1 RAPGEF2 LYST CRLS1 SLC45A1 ABCA13 SLC35G2 TMEM59L MARCHF11 P2RY11 PPAN-P2RY11 HLA-DOA IP6K2 TM4SF18 CDC42EP2 HSPB1 TMPRSS11B OR5P3 PRADC1 OR8G2P GRM7
UBE2C PPM1K PIGY TROAP SH2D3C MRAP2 PRDX1 GJD2 KIF2A INPP5E UPF3B ANKRD23 CDKAL1 NCOA7 GDI2 NBPF8 HRH4 NUDT5 EDEM3 MXRA8 TMEM150A DDIT4 GTPBP6 OTOP1 SYT10
ELSPBP1 RNF11 IZUMO1R TP53BP2 PLA2R1 MS4A7 GJB7 GRB14 HDAC6 NKAP PCDH10 DOT1L IGHG2 EVC2 FHL2 STYXL2 NQO2 APOBEC3G OSTM1 SCRIB ILDR1 NACA SERPINB8 ITPKB PLA2G4C
SNHG12 NAA30 USP19 UGT2A1 ABCC12 POPDC2 LRRC8C CASP4 TFE3 LY6H PLXNA3 SFMBT1 TSPAN13 TENM2 CYP51A1 CEP131 PIGS CXCL13 ALOX5AP UBE2D1 OTX2 ITGB5 PLBD1 MCM2 EMG1
CEMIP NFE2L3 GRIK3 TCFL5 MAX AASDHPPT ENO2 ARSH COXFA4L2 HYDIN PTRH2 ADH1A DUSP29 TSPAN32 NEDD8 ZNF23 IL33 GPR17 AKR7A2 SDF2 PIGF PRSS16 PSMB11 MYO18A CCDC85B
TRIM37 YBX2 ERGIC2 DNAH9 SH2B3 ADGRA2 UBE2A MANEAL PDLIM4 TNR GUCY2F TUFM CLEC4E PGC SLC22A24 LYPD1 ADGRA3 STARD5 GBP5 CCL15 MTMR12 HSD11B2 TBC1D20 CPEB1 UPRT
TFF1 PRKAR1A GCLC NAA15 IFT140 LRRC10 NMU XCL1 LAMB3 GOPC NOTO SNAP29 ELMO2 MCCC1 CPB2 NUBP1 MYH11 G3BP1 VCAN CCNB2 IFT46 APBB3 SPINK4 RIT2 RORC
FHIT DEF6 WNT16 TNRC6A CETN2 BRCA1 DARS2 FAM8A1 PARD3B ARHGEF5 TTBK2 GRK4 PRND CDHR5 REP15 PARVB FIGN RABGGTB ALX3 THEM4 PTBP2 BAIAP2L1 CMKLR1 PYM1 PTPN2
PARVG FNBP1 MEOX1 ERCC8 EPS8 SOX18 NPHP3 TOP1MT DLST GJB5 MAPRE1 MSH2 FDX2 PLA2G12A ROBO3 IL21 EVC ABCF1 PLEK2 RUBCN SYTL4 DSEL CEACAM7 ZIC2 PRKAR2B
DSE TMEM102 GMFG RALBP1 ATG9A TESC BABAM2 MCF2L TRAPPC9 SERP2 CEPT1 CTDSP1 BDH2 CDCA2 RAB11FIP5 MTHFD1 CPA6 CHRDL2 NDP MTMR6 CCRL2 ACSF2 MPP1 RAB11FIP3 CBR3
RPS2 CTSZ PHF1 MTFMT ALKBH1 SCAF11 LYRM4 APOA2 PITPNB SYTL5 TMEM147 ZNF148 TTC8 HES7 KLHL3 NKD2 OSR1 JAKMIP2 EGFLAM FANCL PITPNA KATNA1 UBE2I FICD TMOD3
LGALS2 STK24 GNE BFAR DIO1 H1-10 IQSEC3 CPVL JDP2 PEPD NAXE NONO DAOA ST3GAL3 KHDRBS3 HCFC2 DPF2 SDS TFB1M HSD17B2 SPRR1A GDI1 RASGRP3 SGMS2 CLIP3
MYOM1 MKX ADCY4 DNAJC16 REPS1 CYP27A1 ACOT1 DUSP22 GALP ALDH1B1 CTRB2 CEP164 HUWE1 MEN1 STXBP4 ADCY7 RPGRIP1 MAN2A1 CDC42EP5 HDAC7 BRSK1 CDH22 CYTIP EIF4EBP3 NDUFC1
TUBB6 PLS3 APLN PLEKHA2 POMP FKBP5 DCLRE1C CSHL1 ELOVL7 RAB6B FKBP2 VAC14 TRIP11 TIMMDC1 IARS2 TOR1A MUC20 CSNK1A1 PROK2 SYN3 MKS1 IFT172 RIMS2 COPS5 MTMR14
ASPG NDUFA3 CHRNA7 INPP4B ROCK2 PPP1R1A BARX1 MIR4315-2 MIR4315-1 FERMT1 PSMC2 COX7C NTNG1 ATG4C PHYHIPL COX6CP4 MMP12 PPM1H NEUROG3 RTN4RL1 DDX52 CMAHP STBD1 TNFRSF10D KCNIP3
PDE1A GPR88 BCAR1 MTSS1 PLEKHG6 AHR MBNL1 DLX3 TNIK FIS1 MT4 LCLAT1 CKMT1B TMEM134 ZNF205 TFCP2 ATP5MG HINT2 ADCY3 FCRLB MKRN1 RASGRP2 TRIP6 IKZF1 OLIG1
OSBPL2 SLC5A7 HOXA11 EFHD2 FBL HMX3 DNAJB6 SOCS6 CBLN4 ADCY1 AFF1 CTRB1 SMOC1 ESRRA ATF7IP HBD MAP3K10 ARHGAP29 NGDN PIK3R4 PCDH17 ADCY9 MYO1F KLHL20 CISD1
RTN4RL2 HSD17B1 UCHL3 MPI ELK1 RNF112 BID SLC36A4 HIBADH RPF1 SRL TACO1 SLC25A32 ROBO2 ATPAF1 PLA2G6 AMN1 PRDX3 ANXA10 FBLN2 DIAPH1 GFI1B USP1 HYLS1 ST6GAL2
RPS6KB2 GMDS ACADS CMAS STRN4 RUFY1 HELLS COA7 DGAT2L6 CMC1 TRIM27 PTCD3 SOAT2 STRADA SYNM DAAM1 PAICS SEPTIN4 PHF13 CDC42BPB SEMA4B GUCA1A NKD1 CLNK ZBTB14
PRMT2 CRIP1 VCPIP1 CRAT DCDC2 TWF2 CNN1 MX2 PCBD1 TESK1 DNAJA3 NAP1L2 ETV6 PCCA WNK4 COL15A1 LRFN2 NUDT16 AOC2 EIF4A3 IRF8 COL6A3 GSTP1 FBLN1 CRIPTO
SULT2B1 CSAD FRMPD2 CDKN2B PRSS22 KLHL12 SPR LDHAL6B CLCF1 SURF4 WNT10A DHX32 INVS ODAM WIPF1 RTKN RAPH1 NCR2 ASB2 LHX8 IRX4 BEGAIN ARHGAP31 CACNA2D1 CERS6
CARD9 DNAJC5B GLI3 COL14A1 POLRMT PRPS1L1 HOXB6 CEMP1 PLEC CAPN1 SLC39A1 GRK3 COG3 OSBPL10 ISCA1 IK AOAH MCM3AP TEX101 IPPK WRN GFRA2 TBX4 USP4 BHMT
SCX PMP2 AMOTL1 POLR1D MGST1 GTF3A DCPS CXCL14 BCAR3 PSMA3 CNOT4 GSTM4 CDON OCIAD2 HSPE1 NKX2-2 HOXD13 JSRP1 MRPS2 CAMK2A KLF4 PPP4R3B OMD MYOC TOB2
ALDOB SYPL1 HACD3 TMEM43 ADPGK MSLN SOCS7 COMMD1 PAX1 AK3 NDST2 PDGFD RALB HOXD12 NEUROD1 LYPD6 LAMB1 SLC14A2 EMC3 NFE2L2 ZNF335 GNS EGLN1 LRRC4 UBR4
MTHFD2L KLHL21 MAD2L2 PTBP3 CCT6A RP9 TRMT1 YIPF1 POMT2 OLFM1 WNT7B DYNC2H1 NIPSNAP1 BRMS1 VGF LIMS2 ACRBP TANC1 RPL19 PPP4R3A DUSP18 SLC75A1 GPS1 KCND2 FGF11
ATP6V0B HIRA PARP14 AS3MT BRMS1L FRMD7 PON2 SPRED1 CELF1 ICOSLG ZFTRAF1 HNRNPR GDF6 NANS RUVBL2 TECTB ASPSCR1 PSMD4 LIMS3 POU3F4 SMOC2 WDR48 TBC1D10A CBFA2T3 AARS1
SOX2 TMEM38A DHX40 FBXO3 GLIPR1L1 PDHB CPSF4 SNCB DPPA5 TBX18 VPS72 PPP2R2B BMP2K MICALL2 MKNK1 OSBP2 IPO4 CACNA1C TCF7L2 CD1A MEGF6 RNF138 CLIP1 VASH1 ELN
PTH2R HOXB9 RASSF2 MARCKSL1 ZNF629 ZNF569 ZNF763 ZNF501 PSMA6 ZFX TNKS STK26 UBE4B ZNF44 CHKA REV1 PPL RPL21 HNRNPU ATAD3C GOLGA3 SRSF2 CLIC5 ADAP1 PLSCR3
STARD13 FGF17 HBB SOX8 STOML1 SOX13 OASL TCF7 ADH5 NBEA HEBP2 CKMT1A DMRT1 SNCG NFX1 GABRD EXOC7 HES4 BCL6B SCG3 TBX20 SERPINF2 RBP5 PRPF31 MLC1
HRG DDO RRM2B SMC5 PABPN1 RAB5C KCNJ9 SOX4 SSBP1 PLAAT5 OAS2 MEIS2 NFKBIE SLC6A14 SYNPO LIAS ALDH1A1 NLRP10 FARP1 ALDOA PTK6 SERPINB7 SLC23A2 REV3L DDT
ASPM LIPE PINX1 MCM3 TFAP2C CSNK2A2 IFNGR2 VAMP5 C1QC MTCH1 GTF3C1 KIF13B HSPBP1 HSPA14 CNDP1 TM4SF4 MBOAT2 LANCL1 CDKN2D IFIT5 SESN3 NRBF2 PAK3 GREM2 NOL6
NR1I3 MT1B NKX3-1 PSMA5 ZNF436 GAMT BCAT1 SIX1 RETREG1 DPYSL4 OPTN HAND2 EIF2A ACP1 EFEMP2 SLC30A4 SLC25A11 INTU MAPK12 PML MAPK13 DOCK4 SCUBE1 POLR2G FAM162A
ALG12 BIRC3 MTRF1L RPL18 FOXG1 MED21 SLC4A8 IFT122 CDKL5 NFATC2IP LZTS2 PRDX4 CDA INPP1 RXRA JCHAIN PPIL2 RPGR GRID2IP FGF12 CELF2 KLK4 KCNIP4 UFD1 SH3PXD2B
KDELR2 DDC PRAC1 PRSS50 FOXE3 ATOH1 SRSF10 TNS3 FRS3 CERS1 CDK5R1 NKTR COX8A ADAMTSL1 EPHA7 SLC25A26 TULP1 SLC49A4 EOMES CTAG2 DIAPH2 MRM2 SEPTIN8 PIM2 BCL9
CACYBP SCUBE3 B4GALT3 B4GALT2 HEXA BAGE2 MARK3 PFKFB3 FETUB TBX15 TRIM44 PSAT1 UST YWHAE SMPDL3B RAB5B IL12A ERAL1 MYL11 SNRK DNAAF10 GATM NIPAL4 PIM1 NFATC4
SESTD1 GSX2 ARMC3 MAPK11 LMO7 PRICKLE2 CER1 PDCL2 KIF17 SCARF1 IL31 SMARCAD1 ARHGDIB BAG5 MACF1 GRHPR TUBA4A CUX2 ACLY YIPF2 TSPOAP1 CYP4V2 LDHAL6A TAF1 IFT88
EHMT1 CRCP MMACHC CDK5RAP3 DARS1 CHD3 CORO1C SYTL1 PGM3 TXNDC5 ATP5MC2 FBXL20 MTRF1 COL12A1 TRIT1 NCS1 ATP5MC1 NDE1 GALM THRSP POLG2 DNASE1L1 VILL NXF3 SLC39A2
NFAM1 ZIC3 MIR222 PARP9 HLA-DOB LCN1 MEIS1 RBBP7 PROP1 ISL1 AJUBA STRC STRCP1 ALPK1 MMS19 CASP5 ELOVL1 KRT9 XCR1 EFNA3 HLX MYO5A QRSL1 SETD1B DEFB103A
DYNLT3 HSF2 SEMA3C NPY1R CYTL1 PIAS1 ADAMTS3 COL5A1 ALDH4A1 RBM14 TNFAIP2 AMT PEX2 IL19 UGP2 NEK4 CMPK1 EPHA5 DUSP5 ORM1 STK38 CYP46A1 SELENBP1 HLA-DMB H2AC20
H2AC18 H2AC19 RRM2 PODN TRAF4 ARID3C MT1E PDE4D PGK2 FHL1 MAP3K7 ATP8A1 AGTRAP HAP1 FBXO11 STARD9 RFC2 KPNA6 MIF4GD WRAP73 PENK WAPL KIF3C APBA3 MLYCD
CD244 NUF2 TAS2R30 IZUMO4 BEND7 MRPS11 ATG14 HTR1D AKT3 CLDN18 APOD EP400 TNFRSF6B PEX6 MAGEC1 VASN GPM6B TMPO DOCK11 DBP CES4A CEND1 CLEC9A PSMA1 NIBAN3
GPX3 SMCO4 WIPF2 LINGO3 LINGO2 PCDH1 LDHC ETV5 ERG28 UPK3B RPF2 IP6K1 PLPPR5 MDC1 FCRL2 TREML2 TNFAIP1 DYNLRB1 TSPAN2 KRIT1 CCNE1 TLX3 MARCO IGLV2-8 GABRP
NUCB2 SLC35B2 FXYD6 RPL35 FOXL2 PDK2 ERV3-1 NPHP1 SLC7A6 TSEN54 DNMT1 ACADVL NLRP4 SNX12 TRAF1 NINJ2 COXFA4L3 OSTN CHST12 B4GALT5 LMLN KRT14 AKAP5 SIGLEC11 SLC43A2
IER3 MUL1 LIN9 BLOC1S1 GLRX5 TIMP4 SLC7A4 SLC6A6 TMEM165 HELT FJX1 TARS2 PRG1 SKIL KCNA6 SGPP1 KCNH6 PSMC5 PEMT ELF3 TNNT1 HNRNPK TRDMT1 NLRP12 ACTR3
GNPTAB MTAP PNPLA3 DRD5 CPT1A SECTM1 CAPRIN1 COL1A2 BCL11A DES BYSL EPHA10 GCH1 ASS1 RPS6KA1 TMEM95 PRRG3 LRRC70 HOXD11 NFKBIB YWHAQ PPFIBP1 NPAS2 MATN1 BRWD1
HAND1 RAB4A JMY PZP LTBP3 SVOP HCAR2 SLC12A2 MID2 SCN9A OBSCN RPL7 RAPGEF4 IRX2-DT EIF4H JAKMIP1 MPG MS4A6E MIR22 TFG ATG10 SLC8A3 IGHA2 ARHGEF28 TXNRD1
TENT5A RXFP3 KLHL17 P2RX5 LRRIQ4 PLPP2 IZUMO3 CUL4A IZUMO2 HID1 DPP9 PDE2A ECD CAPZB EBAG9 LPAR5 LEFTY1 WHRN TMEM18 SPA17 KCNK12 KIFC3 SMG1 SFXN2 ADAM29
RND2 CYB561A3 ZBTB25 RIPK3 AKT2 FFAR3 CDC16 GHITM PDCD1 EXOSC6 PEX1 CHIT1 FBLL1 SPINK1 ATOH7 ARPC2 GDPD4 ABCA5 SMS NUAK1 RFX2 TPPP PSPC1 ATP6V0D2 ASPA
CLEC12A ADAM30 ALDH5A1 SH3RF1 HSPB8 OXCT1 UBE2F NTRK3 SKA1 SEPSECS NDRG1 MCEMP1 KCNK7 POLM C11orf58 TTK EGR2 ANGPTL1 RBX1 SLC25A20 SLC8B1 SLC17A6 GPRIN1 SLC9A7 ATP5MC3
SEMA3B MESP1 DCTD RTN3 STAU2 LTBP2 GALT SLC44A1 OLIG2 SELENOM EBP UNC5C FMNL2 BMAL1 ETV4 MUC6 HOPX HDAC4 TFPI2 INSC PSTPIP1 SYN2 ISCA2 YWHAG LRP3
BEAN1 PKNOX1 UCN2 CCNG1 BCKDHA DEK PRKAA1 SV2C TSPAN18 NRROS SYT16 NEFL LIPT1 VSNL1 ARHGEF2 DPH3 XYLT2 MCM7 TMEM176A CLDN22 C2CD2 SLC60A1 RBCK1 DDX46 SND1
SERPINB3 PIDD1 CYP20A1 ATP6V0C CHAC1 PARVA MEF2D SLC6A3 CDH24 CTBP2 KRT8 SLC7A13 PHACTR1 NLRC4 ZFYVE27 ORAI2 KIFC2 PIN1 GSK3A BTF3 PRICKLE1 TRIM5 OSCAR FZD3 NUCLEOLIN
GPR65 RPS14 ECI1 SYT15 FOSB ENOX1 GPR45 NCKAP1 TBP USP15 CEP63 RBP3 TP73 RLN3 RNF167 PRNT B3GNT4 TNFRSF4 DUS3L SYT13 SH3BP5 SLC10A6 COL10A1 UBXN6 SLC2A11
NEK1 GKN2 KIAA0319 TRIM10 GBP1 DYNLT1 TPCN1 DEFB103B ADAMTS4 SLC1A6 LSS NAMPT NLGN3 MICU1 CMKLR2 MGAT4B MUC7 KIF1A DYNC1H1 OR1D2 MVK GATA6 NACA3P XKR9 ING4
TMEM183A XKR4 ATP6V0A2 RCHY1 MLH1 MIB1 GLRA2 BGN UBIAD1 DGKE MALL SLC22A11 TRIM26 GDPD1 DDX39A FAXDC2 HNRNPL KRT19 CCAR2 FNDC3A DUT BLOC1S3 PARP6 NSUN4
